Organism: Arabidopsis thaliana
Source: Gene Ontology annotations
Aspect: molecular function
Evidence codes: IBA biological aspect of ancestor; IDA direct assay; IEA electronic annotation; IMP mutant phenotype; IPI physical interaction; TAS traceable author statement

Genes annotated directly (20):
- TY1 (thioredoxin Y1): enables, IDA PMID:15531707; IEA
- THX (thioredoxin X): enables, IDA PMID:11169189; IEA
- DCP1 (decapping 1): enables, IEA
- GUN4 (protein GENOMES UNCOUPLED 4): enables, TAS PMID:12574634
- ATHM2 (Thioredoxin superfamily protein): enables, IDA PMID:11169189; IEA
- CPSUFE (chloroplast sulfur E): enables, IDA PMID:16437155
- SNF4 (sucrose nonfermenting-like protein): enables, IPI with AT2G28060 PMID:25736509
- ty2 (thioredoxin Y2): enables, IDA PMID:15531707; IEA
- TRXF1 (thioredoxin F-type 1): enables, IDA PMID:11169189; IDA PMID:19631646; IEA
- TRX-M4 (thioredoxin M-type 4): enables, IDA PMID:11169189; IEA
- QS (quinolinate synthase): enables, IDA PMID:17452319; IEA
- ATHM3 (Thioredoxin superfamily protein): enables, IDA PMID:11169189; IEA
- SUFE2 (sulfur E2): enables, IDA PMID:17452319; IBA; IEA
- AT4G12170 (Thioredoxin superfamily protein): enables, IEA
- TRX1 (thioredoxin H-type 1): enables, IDA PMID:16945919
- NTRC (NADPH-dependent thioredoxin reductase C): enables, IDA PMID:16884685; IDA PMID:18625226; IDA PMID:19470473
- AT3G54360 (zinc ion binding protein): enables, IMP PMID:25700484
- THM1 (thioredoxin M-type 1): enables, IDA PMID:11169189; IDA PMID:19825612; IEA
- GLU1 (glutamate synthase 1): enables, IDA PMID:19223513
- TRXF2 (thioredoxin F2): enables, IDA PMID:11169189; IEA

Genes annotated directly: enables, IBA (14):
- ACBP1 (acyl-CoA binding protein 1)
- ACBP2 (acyl-CoA binding protein 2)
- AT1G24290 (AAA-type ATPase family protein)
- AT3G18580 (Nucleic acid-binding, OB-fold-like protein)
- AT4G02400 (U3 ribonucleoprotein (Utp) family protein)
- AT5G08600 (U3 ribonucleoprotein (Utp) family protein)
- ATG18G (autophagy 18 G-like protein)
- ATG18H (autophagy 18h-like protein)
- G18F (autophagy 18 F-like protein)
- MTSSB (mitochondrially targeted single-stranded DNA binding protein)
- OSB1 (Primosome PriB/single-strand DNA-binding protein)
- OSB3 (organellar single-stranded DNA binding protein 3)
- OSB4 (organellar single-stranded DNA binding protein 4)
- PTAC9 (plastid transcriptionally active 9)

Further genes annotated to more specific terms (155):
ABI2, AGD1, AGD13, AGD15, AGD2, AGD4, AGD5, AGD6, AGD7, AGD8, AGD9, AHP2, ARF1, ARF1A1C, ARFA1B, ARFA1D, ARFA1E, ARFA1F, ARFB1A, ARFD1B, AT1G01100, AT1G04830, AT1G05520, AT1G08340, AT1G13460,
AT1G22270, AT1G23140, AT1G23700, AT1G48590, AT1G66360, AT1G70430, AT1G70790, AT1G70810, AT1G73110, AT1G73580, AT1G78190, AT1G79640, AT2G01540, AT2G03410, AT2G19240, AT2G20440, AT2G21630, AT2G30710, AT2G37160, AT2G37290, AT2G39280, AT2G43490, AT3G01015, AT3G06000, AT3G06670,
AT3G07940, AT3G11490, AT3G21650, AT3G23660, AT3G26020, AT3G53390, AT3G54930, AT3G55020, AT3G59570, AT4G00810, AT4G01810, AT4G03100, AT4G08960, AT4G10730, AT4G11990, AT4G13730, AT4G14160, AT4G14480, AT4G17270, AT4G19045, AT4G22860, AT4G24100, AT4G29950, AT4G32630, AT4G34270,
AT5G07170, AT5G12150, AT5G14720, AT5G15510, AT5G19390, AT5G20430, AT5G20440, AT5G22090, AT5G22400, AT5G24390, AT5G24510, AT5G25510, AT5G27945, AT5G37478, AT5G37740, AT5G43670, AT5G44270, AT5G45190, AT5G47540, AT5G47700, AT5G47710, AT5G49390, AT5G52580, AT5G53570, AT5G55060,
AT5G56900, AT5G57210, AT5G58450, AT5G58510, AT5G62240, ATB' ALPHA, ATB' BETA, ATB' DELTA, ATB' GAMMA, C2, CAK4, CCS52A2, CDC20.1, CDC20.2, CDC20.3, CDC20.4, CDC20.5, CKS1, CKS2, CYCT1;1, CYCT1;2, CYCT1;3, CYCT1;4, DAW1, EHB1,
emb2004, EMB2753, FZR2, FZR3, MKK9, MOB1-like, NIG, PA200, PCNA1, PCNA2, PDK1, PEX12, PEX22, PLDALPHA1, RANGAP1, RANGAP2, RCA, REN1, RGS1, ROPGAP3, RPA, SFC, TPX2, TTN1, URED,
UREF, UREG, VPS9B, ZAC, ZIGA4

GO term: enzyme activator activity
A molecular function regulator that increases a catalytic activity.
Identifier: GO:0008047
Parent terms: is a enzyme regulator activity; is a molecular function activator activity
Child terms with annotated genes: GTPase activator activity (68); acetyltransferase activator activity (2); peptidase activator activity (3); urease activator activity (3); kinase activator activity (39); phosphatase activator activity (14); DNA polymerase processivity factor activity (2); ribulose-1,5-bisphosphate carboxylase/oxygenase activator activity (2); lipase activator activity (8); ubiquitin-protein transferase activator activity (11); recombinase activator activity (1); tRNA methyltransferase activator activity (2); nuclease activator activity (1)
